Transcription factor: RORC (RAR related orphan receptor C)
Species: Homo sapiens
Database: DoRothEA, low-confidence levels D and E
Confidence scale: A (highest, curated) to E (lowest, predicted from motifs or co-expression)

Confidence E, positive mode of regulation (1039):
BLTP1, OPLAH, SNAPC4, TTC22, OR5B3, MYO5B, RAB11FIP4, PCDH11X, TOX2, IRX2, NCKAP5, ANKRD28, DUOXA1, SOSTDC1, ELFN1, CHAD, RDH10, PSME4, SLC12A8, TP63, CDHR1, RHOV, ZNF750, COG5, BUD31,
PML, RGS22, SLC14A1, SIL1, DNAI1, TXLNA, ITGB6, CC2D2A, BCL11A, SLC25A10, CNTRL, SPINK6, CD300E, GPRIN2, HYAL3, IVNS1ABP, BMAL1, OBSCN, ESRP2, PCF11, MYL2, EGFLAM, BCL7A, ZNF20, LPO,
ATP9B, CNTN6, ZNF69, TLCD2, SHOC1, SP6, IKZF4, ADORA1, CRTC1, PDE11A, CLDN4, RTKN2, CDC42BPG, NAB1, IGSF9, PPP1R13B, VPS8, BMP10, PGAP2, DSP, OVOL2, UGT2A2, PLXDC1, SLC39A12, SPINT1,
SACK1H, CIB4, C3AR1, ERBB3, CDS1, IL9, TRAPPC6A, KIAA0586, NRL, TESMIN, COL6A6, NAT16, DNAAF5, PHACTR4, IRF6, CNKSR1, GJB1, SOWAHA, ESRP1, ERICH5, TMEM26, CNN3, LGSN, MYCL, RHOA,
ATP5F1B, SLC29A2, CAMLG, OGA, LRBA, RPGRIP1, RIMKLA, DXO, MYO16, SERPINA2, EPS8L3, GSTT2B, SERTAD2, ACY3, SLC22A23, ABO, IL5RA, LIPI, CTNNA3, CRB2, MYOZ2, TBXA2R, STRIP2, SLC29A3, MLPH,
KLK11, TCIRG1, KIF21A, DLG4, EOMES, NUBP2, PRSS16, ENOX1, NUDT14, DENND5A, RGS7BP, CNGA1, RETREG3, MLANA, IL22, GALNT3, ZNF396, ARHGEF38, TAGAP, TNFSF15, PIK3CB, GFM1, MYH15, CFAP43, GPT2,
BNIP1, LAD1, TRIM29, SASS6, CKMT1B, P2RY2, EHMT2, HBQ1, SPIRE2, ASB18, LENEP, MTX3, TTC6, SYNE1, OSBPL3, MAGEE2, TDO2, MARVELD2, RHPN1, CCNH, ANKMY1, HID1, WDHD1, PKP3, OSBPL2,
RARRES1, KRTAP29-1, HUWE1, ECM2, OR52R1, SHROOM2, TBCK, IL17A, OR6T1, TM9SF1, KRTAP4-3, TJP3, EXOC7, ACSF2, ST3GAL4, KIF1C, PDZK1IP1, MYH14, WDR27, SELE, TASOR, PLEKHH1, OTOR, GCNT1, OSBP2,
MCM8, PCDHGA11, SELENBP1, GOLT1A, STPG3, AXDND1, TTC39A, DHX34, ST6GALNAC2, PTPA, NHERF4, TRIT1, KHDRBS2, HAS1, RAB27B, CMTM1, GRIP2, DTNB, MST1R, LMTK2, OLFM4, RAB31, KRT82, MACC1, GPT,
SPP2, TPD52, DCST2, ATAD1, SERPINB9, PPM1J, LEO1, SH2D2A, RCAN2, TCF7L2, KIAA2012, KLK5, SARNP, SLC5A1, LIMK2, LHX9, TRIM10, MED13, EPS8L2, PRSS22, MED15, RCAN3, MYO1H, HECTD1, PKD1L2,
C9orf152, SH3D19, CDC16, CLSTN3, VAV3, CCDC88C, NKAPD1, NOMO1, CRTC2, TMEM191B, IER3, OR2T27, PPFIA3, SRP14, IL22RA1, LPP, GNB5, PRKACB, TRIM6, SPIRE1, PDE4A, MAP3K1, WWC1, PLB1, SYN2,
DAPK1, FAAH2, PLEKHG4B, IL2RB, HEATR6, ERCC4, SBK1, DOK4, ADGRE2, PPP1R13L, ROBO4, RAET1E, ELAPOR1, TAF10, ZBTB40, IL17RC, FXR1, TMEFF1, AKR7A3, CACNA1C, PNLIPRP3, EPB41L2, SLC13A4, FHIP1A, ARHGAP29,
PSMA6, SACK1F, CTDNEP1, GPRC5C, EPHX2, SYNE2, ABCA5, TMC5, OXA1L, IFNA13, EXOSC7, PRL, MYCN, DIP2A, UQCC3, POPDC2, KPNA7, IGF2BP3, GRIN2C, SH3YL1, CD24, ARHGAP27, DDHD1, LAMA1, KIF6,
PLA2G4F, CCNA2, SDR42E1, FBF1, IQCF3, LYG2, GRID2IP, IL17RE, TMEM9B, RIMBP3C, YBX2, ZZEF1, KCNH6, CKMT1A, STAP2, SLFNL1, ZDHHC23, SLC44A4, LRRC49, HLA-DQA2, MMP10, CERS4, LTK, UPK3A, COQ10A,
JUP, CT62, NTMT2, HOOK1, TMEM238, KRTAP4-2, ARHGAP32, MAP7, CCDC134, ACD, RIPOR1, CROT, ZFP36L1, KIAA1217, TMEM191C, CINP, CAPN8, XIRP2, WNK4, EGLN3, ACVR1B, CXCR6, CRACR2B, PLEKHM1, TMPRSS2,
ZNF875, TOGARAM2, RASSF6, DENND1C, C1QTNF4, TLN1, CWH43, VIPR1, TOR4A, HOXA3, TMEM50A, RPL17-C18orf32, LPAR2, TUSC1, POU5F2, ALDH1L1, ARSD, EPCAM, FOXRED2, CEACAM1, HOOK2, RETREG1, SOX6, HLA-DQB1, MIOS,
STMN2, ZNF169, SEPTIN9, PARD3, TMEM52, ENDOU, NPAS2, EFHD1, CELSR1, NHSL3, SLC28A3, RAB25, CDK7, CYB561, DTNA, SDC1, PTPRH, TMEM94, IL18R1, CD69, TAFA1, TMEM231, OXCT2, UBE3A, SURF4,
INAVA, SEC16B, SP140, CCDC120, POU5F1, BEND2, NR0B2, ZNF84, NPLOC4, ANKRD53, SH3RF2, IL23R, POU2AF3, CCR6, HMGCS2, NNMT, SMC1B, SMPDL3B, SLC37A4, CTH, ARHGAP25, GRAMD2A, SYNE4, BBOX1, PRKCZ,
PPP1R36, CLDN7, MSI2, CDYL, ILDR1, TFCP2L1, RAB40C, CXADR, EFR3A, TTC39C, HCN3, GRB7, EME1, PRRG2, KCNJ4, ACAD10, HYAL1, TOP6BL, RBM26, UNC5D, RAB17, SPG11, DYNLRB2, APCS, NOMO2,
ITPKA, VPS54, CDH8, NOMO3, GON4L, DGAT2L6, ULK3, SERINC2, STING1, TAOK2, ABI2, SLC22A14, SYTL1, WDR19, LOXHD1, SLF2, PMS2, KCTD3, HINT1, PPP4R3A, ZMIZ1, PATJ, GPM6A, CHMP4C, PHLPP2,
DENND1B, EPN3, RASAL1, PADI4, KIZ, CXCL14, RIMBP3, KCNJ11, COL11A2, OR5M11, CACNG7, S100A1, STXBP2, PRSS3, LINGO4, LLGL2, TMC4, OR8K1, ZFPL1, HSD11B1L, RRAGA, S100A4, DEPDC5, LRRC20, FLT1,
MYO5C, SDCCAG8, RIBC2, FAM91A1, PHC2, TNFAIP8, ADGRV1, PIK3C2G, FSBP, CBLC, CRYM, ARRDC1, SLC25A52, NME1, TMEM229A, HIP1R, CHMP1A, ZNF638, DEFB1, ANP32E, ELMO3, SUN5, PSD4, SIGLEC11, GIMAP7,
ADNP, TMPRSS3, TNFRSF10A, C16orf78, DSC2, ORC3, KIAA0319L, CLU, RAB26, TMEM171, TANC1, FBXW12, WWC2, TRIM36, ELAPOR2, MICAL1, CRB3, TSTD1, ARHGAP45, CGN, SEC22A, KIF12, CES3, PCDHB12, CPS1,
SULT2A1, DQX1, CCSER2, ATXN2L, HDAC9, CIAPIN1, MAP1B, THSD7A, GXYLT1, MAP9, ARHGEF28, MAST4, RAPGEF4, NME1-NME2, FKBP15, LRRC31, WDR72, TBC1D28, ANKDD1A, LMTK3, HERC3, OR1L3, EIF4EBP3, GABRA4, ANO9,
LPAR5, RASIP1, FOXA1, RIPK4, DOCK9, TMEM125, GCN1, TRPV6, ALPK1, CLDN1, EPB41L4B, SYTL2, SPATA8, RNF43, USP8, SPA17, CKM, GORAB, ANXA8L1, ZNF763, UBR5, ARFGAP2, CCNL2, RASSF7, ZNF311,
SPATA18, EVPL, ADAMTS9, PRAMEF12, TCEA3, RSU1, PRAME, SLC2A6, KYAT1, SLC44A5, DHX35, MIEF2, NECTIN4, CD2AP, AKAP9, BSPRY, ME1, BAIAP2, FCHSD1, HHATL, MUCL1, XRN2, TOM1, SLMAP, SLC26A5,
KDM2A, LRRC73, CEP128, ANGPTL1, KREMEN1, AFP, RAB40A, SPG7, SMARCC2, RASSF2, FMO5, MARCHF7, PCDH11Y, ZNF778, MSMB, NFKBIA, SLAIN1, MRPL49, GSTO2, PPP2CA, DYRK4, C1S, SHISA6, HSBP1L1, SPEG,
DDX24, ZNF292, METTL21C, PNRC1, DUOX1, GRAMD1B, C8orf44, TRIM54, POC5, PRR15L, WNT16, ARHGAP44, CLNK, MTPAP, CLDN3, PHACTR2, TBC1D26, MAP3K9, FAM3B, TSLIG1, BDNF, OGG1, DNHD1, CD6, HECTD4,
SEC16A, KCNAB3, AMBP, C1orf210, SCGN, ERC2, SORBS2, GSTO1, CYP2C8, VWA7, TIMM9, IPO11, TMEM63C, ABHD18, KIF19, GRM4, SUSD4, TMEM141, DBP, NIPAL2, SAMD13, ZMIZ2, MPHOSPH10, COBL, SCNN1A,
AGBL2, NARS2, ADGRD1, SHANK2, HOMER2, IFNLR1, NFE2, R3HDM2, CEP126, IPO4, EXOC3, RNF128, APC, EP400, IKZF1, GRHL2, THEM5, VMP1, DTYMK, IRAK1, KRT9, PARD6B, TTLL10, ANKRD40, IFRD1,
NLK, MID1, ASB14, ZNF385B, ST14, CIRBP, CHD1L, NT5DC1, SEZ6L2, LARGE2, NFX1, HSH2D, UBE2K, BPIFC, LIPH, ASXL1, TRMT10A, RBM15B, SGCG, LYPD6, ALS2CL, NGEF, C2CD3, SEC31B, TRIM63,
JMJD1C, GGT6, CNTNAP2, SCAND3, NTRK1, RNF216, RPS6KA1, TIAM2, OR2L8, GCSAM, AZGP1, ZNF480, NTNG1, POLB, ATP5PD, SCNN1G, SPSB3, PIM1, RDH13, PDE2A, SH2D3A, HOXD3, PLPPR4, IGSF11, LGALS9C,
HHAT, BNC2, SEC14L1, SAG, TBC1D29P, DOK7, AMN, IL20RB, TAF1, GTF3C4, SEL1L3, CNTN4, LMNTD2, MAD2L2, RBBP4, RMDN2, PLPP2, GPR176, APOBEC2, GPR143, CD164L2, PCP2, KRTCAP3, NFKBIB, ZNF223,
TMEM185A, MNMIP1, C18orf63, ADAR, NCEH1, AP2A1, VASP, ACKR2, BICDL2, PDE7A, USP40, TMEM51, POC1B, SPIN2B, FAM110C, NDRG4, C12orf76, ANKRD18A, TPD52L1, WDR83, BCL2L11, TARS2, BARX2, GABRB2, SEMA4D,
VILL, SLA, PLEK2, ELP5, BICDL1, PLCH2, APLF, SMIM22, CYP4F2, POFUT3, CLSTN1, WDR83OS, ORMDL2, LEP, PSORS1C1, BACH1, PRR36, EIF2AK2, PSMC6, TATDN3, EDEM2, LGMN, METTL13, ZNF280D, PARD6A,
ZNF529, FBXL16, UPK3B, C2orf72, TAP1, SAMD10, NEK10, GCK, BIVM, NEDD4L, RPS6KC1, NRK, LRRC26, MYO3B, CLOCK, MYOM3, CDK17, CYP3A5, XAGE5, CNOT10, DCST1, KAT2B, LRRC56, BBS12, ATRNL1,
OR2L3, THOC2, SRGAP3, GRAMD1C, ACIN1, TMEM101, SPRR2A, NTM, CACNA1F, ETV4, LINC02898, EIF3F, CHST5, CYP2J2, GPR155, PIH1D2, PBXIP1, A1CF, RABIF, FYB2, CLMB, OR1J4, CASQ1, CCDC57, RAP1GAP,
SMARCAD1, FOCAD, CDH1, USP43, IQANK1, HEG1, CD302, IGDCC4, GNG12, HPN, RASGRP3, STARD3, EXPH5, ADCY4, CCDC183, ARL8A, TMC6, HMGCR, TOX3, POU2F3, ADGB, HSD11B2, MBNL2, RAPGEFL1, TFR2,
CHDH, PITX2, COL11A1, OR2L5, ANKRD36B, TMEM139, SOX17, ARHGEF5, ZNF599, SGPL1, COX6B2, LIPK, C16orf89, CYP11A1, KLC3, SOCS2, BAIAP2L1, DNER, PLEKHA5, AP1M2, MYO1B, KRTAP10-12, LGALS13, TNFRSF25, PPFIBP2,
KCTD2, MAL2, TUBGCP4, RYR1, PKP2, FHIT, COX17, CPT1C, EFNA1, GATA3, OGDH, CTNNBIP1, CLIP1, FATE1, PIGC, BEND4, CNNM4, DDX42, NR6A1, DDX25, LYPD6B, AHCYL2, NMT2, RUNX1T1, NEBL,
GIPR, ZNF345, OR1J1, ESPN, PRSS8, CAMSAP3, ACRBP, PTPN3, SYNGAP1, KRTAP4-4, KLK1, FMNL3, MROH2A, VSX2, NUB1, OBSCN-AS1, EHF, WNT7B, PLLP, MARVELD3, EPS8L1, ANGPTL4, SEMA3D, KDF1, NR1D2,
SCGB1D2, IL33R, TPRN, DENND2D, ATP13A4, ABRAXAS1, BRD2, OR4N5, ROR2, LDLRAD1, ANKRD6, PLP2, NRDE2, NUDT7
